Organism: Rattus norvegicus
Source: miEAA, GO Annotations indirect mature

microRNAs (11):
rno-miR-26a-5p, rno-miR-132-3p, rno-miR-212-3p, rno-miR-1-3p, rno-miR-203a-3p, rno-miR-26b-5p, rno-miR-351-5p, rno-miR-216a-5p, rno-miR-21-5p, rno-miR-144-3p, rno-miR-21-3p

microRNA set: response to ATP (GO:0033198)
